# abnormal polyamine homeostasis

Organism: Xenopus tropicalis
Source: Xenbase phenotype annotations

Abnormal polyamine homeostasis.

Genes whose perturbation gives this phenotype (1):
- coxfa4 (cytochrome c oxidase associated subunit FA4): CRISPR PMID:39967265

Identifier: XPO:0141766
